# normal 90S preribosome assembly

Organism: Schizosaccharomyces pombe
Source: PomBase single-locus phenotype annotations

A cellular process phenotype observed in the vegetative growth phase of the life cycle in which the assembly of the 90S preribosome is normal (i.e. indistinguishable from wild type).

Genes whose perturbation gives this phenotype (1):
- utp24 (rRNA endonuclease Utp24): utp24+ (wild_type, Knockdown, transcript expression level) PMID:29641590

Identifier: FYPO:0007066
Synonyms: normal 90S preribosome assembly during vegetative growth
Parent terms: is a normal cellular process during vegetative growth
